Organism: Danio rerio
Source: FishEnrichr library Phenotype GeneRIF Predicted zscore
Set type: genes predicted for the term from their co-expression with genes already linked to it

Genes (94):
- abcc6a (ATP binding cassette subfamily C member 6a)
- ackr3b (atypical chemokine receptor 3b)
- adgra2 (adhesion G protein-coupled receptor A2)
- adgrg6 (adhesion G protein-coupled receptor G6)
- ajuba (ajuba LIM protein)
- and1 (actinodin1)
- and2 (actinodin2)
- angptl2b (angiopoietin like 2b)
- aqp3a (aquaporin 3a)
- barx1 (BARX homeobox 1)
- boc (BOC cell adhesion associated, oncogene regulated)
- cav1 (caveolin 1)
- cd2ap (CD2 associated protein)
- cdon (cell adhesion associated, oncogene regulated)
- cemip2 (cell migration inducing hyaluronidase 2)
- cfl1l (cofilin 1 (non-muscle), like)
- col12a1b (collagen, type XII, alpha 1b)
- col18a1a (collagen type XVIII alpha 1 chain a)
- col1a1a (collagen, type I, alpha 1a)
- col1a1b (collagen, type I, alpha 1b)
- creb3l2 (cAMP responsive element binding protein 3 like 2)
- ctnna1 (catenin alpha 1)
- cxadr (CXADR cell adhesion molecule)
- disp1 (dispatched RND transporter family member 1)
- dlx2a (distal-less homeobox 2a)
- dlx3b (distal-less homeobox 3b)
- dlx5a (distal-less homeobox 5a)
- dock1 (dedicator of cytokinesis 1)
- enpp2 (ectonucleotide pyrophosphatase/phosphodiesterase 2)
- ephb4b (eph receptor B4b)
- erbb2 (erb-b2 receptor tyrosine kinase 2)
- fbln1 (fibulin 1)
- fbn3 (fibrillin 3)
- fgf10a (fibroblast growth factor 10a)
- fgfr1a (fibroblast growth factor receptor 1a)
- fgfr2 (fibroblast growth factor receptor 2)
- foxc1b (forkhead box C1b)
- frem1b (Fras1 related extracellular matrix 1b)
- fzd2 (frizzled class receptor 2)
- fzd7a (frizzled class receptor 7a)
- gli1 (GLI family zinc finger 1)
- gli2a (GLI family zinc finger 2a)
- gli2b (GLI family zinc finger 2b)
- gpc4 (glypican 4)
- grhl1 (grainyhead like transcription factor 1)
- hapln1a (hyaluronan and proteoglycan link protein 1a)
- hes1 (hes family bHLH transcription factor 1)
- hey1 (hes related family bHLH transcription factor with YRPW motif 1)
- hmcn2 (hemicentin 2)
- igf2bp1 (insulin like growth factor 2 mRNA binding protein 1)
- ism1 (isthmin 1)
- itga6b (integrin subunit alpha 6b)
- itga8 (integrin subunit alpha 8)
- itgav (integrin subunit alpha V)
- itgb3a (integrin subunit beta 3a)
- jag1b (jagged canonical Notch ligand 1b)
- jupa (junction plakoglobin a)
- klf6a (KLF transcription factor 6a)
- lamb1a (laminin subunit beta 1a)
- lrp5 (low density lipoprotein receptor-related protein 5)
- lum (lumican)
- mmp11a (matrix metallopeptidase 11a)
- mmp14a (matrix metallopeptidase 14a (membrane-inserted))
- mmp14b (matrix metallopeptidase 14b (membrane-inserted))
- mmp15b (matrix metallopeptidase 15b)
- net1 (neuroepithelial cell transforming 1)
- notch2 (notch receptor 2)
- notch3 (notch receptor 3)
- ntn2 (netrin 2)
- pard6gb (par-6 family cell polarity regulator gamma b)
- pax9 (paired box 9)
- pcdh18b (protocadherin 18b)
- pdgfra (platelet-derived growth factor receptor, alpha polypeptide)
- pkp2 (plakophilin 2)
- plod1a (procollagen-lysine, 2-oxoglutarate 5-dioxygenase 1a)
- prdm5 (PR domain containing 5)
- ptch2 (patched 2)
- runx2b (RUNX family transcription factor 2b)
- sfrp2 (secreted frizzled-related protein 2)
- smarca4a (SWI/SNF related BAF chromatin remodeling complex subunit ATPase 4a)
- smo (smoothened, frizzled class receptor)
- sox5 (SRY-box transcription factor 5)
- spint1a (serine peptidase inhibitor, Kunitz type 1 a)
- st14a (ST14 transmembrane serine protease matriptase a)
- tfap2c (transcription factor AP-2 gamma (activating enhancer binding protein 2 gamma))
- tp63 (tumor protein p63)
- twist3 (twist3)
- vangl2 (VANGL planar cell polarity protein 2)
- vap (vascular associated protein)
- vclb (vinculin b)
- wls (Wnt ligand secretion mediator)
- wnt5b (wingless-type MMTV integration site family, member 5b)
- yap1 (Yes1 associated transcriptional regulator)
- zbtb16a (zinc finger and BTB domain containing 16a)

Gene list: neuromast hair cell morphogenesis
